Organism: Homo sapiens
Source: Enrichr library GO Biological Process 2026
Set type: genes annotated to a Gene Ontology biological process
Resource: http://www.geneontology.org/

Genes (132):
PYCR2 PRKD1 HTRA2 TET1 CIAPIN1 GPX4 FER HSPA1B SLC8A1 ABL2 GPX5 MAPT TMEM161A GPX8 PKD2 NUDT2 FANCC SRXN1 PTPRK UCP1 GPX3 G6PD ALB SOD2 ABCC1
ERCC6L2 STX4 PEX5 NDOR1 ABL1 PARP1 PRKCD ATM HSPA1A EIF2S1 PYROXD1 TP53 NFE2L2 GSR MAPK8 PEX14 HM13 WNT16 CAMKK2 ZFAND1 FOXO1 GPX2 PLA2R1 PRDX2 PEX12
CUL1 KEAP1 NQO1 PRKN ERMP1 LRRK2 PINK1 TPM1 PPARGC1A SLC25A24 SLC11A2 MAPK9 MT3 ALDH3B1 FOXO3 AIF1 LONP1 PNPT1 PRKAA2 STX2 STK25 HIF1A TBC1D24 DHRS2 ARNT
GPX6 XBP1 GPX7 PXN AMBP SETX SESN2 MGAT3 CUL3 PDK2 PPIA MSRA CCS SELENOS FBXO31 PEX10 ATF4 ROMO1 ZC3H12A PRKAA1 SRC RPS3 SNCA AGAP3 RBX1
GPR37 BMAL1 RAD52 PRR5L SUMO4 PRDX5 PAM SLC4A11 SIRT2 CRYGD ETV5 VRK2 PEX13 BRF2 DAPK1 OGG1 GPX1 PARK7 PDGFRA PYCR1 NFE2L1 VKORC1L1 ATP13A2 CHCHD2 GPR37L1
MMP3 PEX2 FOS RBM11 PRDX3 STK24 STK26

Set: Cellular Response to Oxidative Stress (GO:0034599)
